# ISG15 transferase activity

Organism: Macaca mulatta
Source: Gene Ontology annotations
Aspect: molecular function
Evidence codes: IBA biological aspect of ancestor; IEA electronic annotation

Catalysis of the transfer of ISG15 from one protein to another via the reaction X-ISG15 + Y = Y-ISG15 + X, where both X-ISG15 and Y-ISG15 are covalent linkages.

Genes annotated directly (4):
- HERC5 (HECT and RLD domain containing E3 ubiquitin protein ligase 5): enables, IBA; IEA
- UBE2E1 (ubiquitin conjugating enzyme E2 E1): enables, IBA
- UBE2E2 (ubiquitin conjugating enzyme E2 E2): enables, IBA; IEA
- UBE2L6 (ubiquitin conjugating enzyme E2 L6): enables, IBA; IEA

Identifier: GO:0042296
Parent terms: is a ubiquitin-like protein transferase activity
Child terms with annotated genes: ISG15 ligase activity (1)
